Organism: Homo sapiens
Source: miEAA, miRTarBase mature

microRNAs (1):
hsa-miR-148b-3p

microRNA set: FETUB
